Set: GOBP_REGULATION_OF_ESTABLISHMENT_OF_PROTEIN_LOCALIZATION_TO_CHROMOSOME
Species: Mus musculus
Database: MSigDB 2026.2.Mm, GO biological process
Description: regulation of establishment of protein localization to chromosome
Exact source: GO:0070202

Members (7):
Wrap53, Terf1, Spidr, Tcp1, Acd, Cct6a, Usp7
